Organism: Homo sapiens
Source: Human Phenotype Ontology gene annotations

Genes with this phenotype in their diseases (29):
- ANKH (ANKH inorganic pyrophosphate transport regulator): craniometaphyseal dysplasia, autosomal dominant (OMIM:123000, 1/3)
- ASXL3 (ASXL transcriptional regulator 3): Bainbridge-Ropers syndrome (OMIM:615485, 1/12)
- AXIN1 (axin 1): craniometadiaphyseal osteosclerosis with hip dysplasia (OMIM:620558, 1/7)
- BUB1 (BUB1 mitotic checkpoint serine/threonine kinase): microcephaly 30, primary, autosomal recessive (OMIM:620183, 1/2)
- CEP55 (centrosomal protein 55): multinucleated neurons-anhydramnios-renal dysplasia-cerebellar hypoplasia-hydranencephaly syndrome (OMIM:236500)
- DOT1L (DOT1 like histone lysine methyltransferase): Nil-Deshwar neurodevelopmental syndrome (OMIM:621265, 1/1)
- FAAP100 (FA core complex associated protein 100): Fanconi anemia complementation group X (OMIM:621258, 1/3)
- FAM20C (FAM20C golgi associated secretory pathway kinase): lethal osteosclerotic bone dysplasia (OMIM:259775)
- FGFR1 (fibroblast growth factor receptor 1): Pfeiffer syndrome (OMIM:101600)
- FGFR2 (fibroblast growth factor receptor 2): Pfeiffer syndrome (OMIM:101600); Antley-Bixler syndrome without genital anomalies or disordered steroidogenesis (OMIM:207410); Beare-Stevenson cutis gyrata syndrome (OMIM:123790, 1/1); 1 more
- FGFR3 (fibroblast growth factor receptor 3): achondroplasia (OMIM:100800, 1/1)
- FRAS1 (Fraser extracellular matrix complex subunit 1): Fraser syndrome 1 (OMIM:219000)
- IKZF2 (IKAROS family zinc finger 2): ICHAD syndrome (OMIM:621234, 1/1)
- KMT2D (lysine methyltransferase 2D): choanal atresia-athelia-hypothyroidism-delayed puberty-short stature syndrome (OMIM:620186, 1/9)
- MBTPS2 (membrane bound transcription factor peptidase, site 2): IFAP syndrome 1, with or without BRESHECK syndrome (OMIM:308205, 1/13)
- MSL3 (MSL complex subunit 3): Basilicata-Akhtar syndrome (OMIM:301032, 1/16)
- NFIX (nuclear factor I X): Marshall-Smith syndrome (OMIM:602535, 8/27)
- PAICS (phosphoribosylaminoimidazole carboxylase and phosphoribosylaminoimidazolesuccinocarboxamide synthase): PHOSPHORIBOSYLAMINOIMIDAZOLE CARBOXYLASE DEFICIENCY (OMIM:619859, 1/2)
- POLR1B (RNA polymerase I subunit B): Treacher Collins syndrome 4 (OMIM:618939, 2/6)
- POLR1D (RNA polymerase I and III subunit D): Treacher Collins syndrome 2 (OMIM:613717, 1/5)
- POR (cytochrome p450 oxidoreductase): Antley-Bixler syndrome with genital anomalies and disordered steroidogenesis (OMIM:201750, 1/3); Congenital adrenal hyperplasia due to cytochrome P450 oxidoreductase deficiency (ORPHA:95699, occasional); Antley-Bixler syndrome without genital anomalies or disordered steroidogenesis (OMIM:207410)
- PTDSS1 (phosphatidylserine synthase 1): Lenz-Majewski hyperostotic dwarfism (OMIM:151050)
- PTH1R (parathyroid hormone 1 receptor): metaphyseal chondrodysplasia, Jansen type (OMIM:156400)
- RECQL4 (RecQ like helicase 4): Baller-Gerold syndrome (OMIM:218600)
- SALL4 (spalt like transcription factor 4): Duane-radial ray syndrome (OMIM:607323)
- SCARF2 (scavenger receptor class F member 2): van den Ende-Gupta syndrome (OMIM:600920)
- SETBP1 (SET binding protein 1): Schinzel-Giedion midface retraction syndrome (OMIM:269150); Schinzel-Giedion syndrome (ORPHA:798, occasional)
- SOST (sclerostin): craniodiaphyseal dysplasia, autosomal dominant (OMIM:122860, 1/1)
- ZRSR2 (zinc finger CCCH-type, RNA binding motif and serine/arginine rich 2): orofaciodigital syndrome 21 (OMIM:301132, 1/6)

Further genes annotated to more specific terms (3):
DCHS1, FAT4, TXNL4A

Phenotype: Choanal stenosis
Abnormal narrowing of the choana (the posterior nasal aperture).
Identifier: HP:0000452
Synonyms: Coanal stenosis; Narrowing of the rear opening of the nasal cavity
Parent terms: is a Abnormal choanae morphology
Child terms with annotated genes: Bilateral choanal atresia/stenosis (4)
